Organism: Homo sapiens
Source: Harmonizome dataset KEGG Pathways
Set type: pathway
Association: protein-pathway associations from curated pathways
Measurement: association by literature curation

Genes (37):
- ANPEP (alanyl aminopeptidase, membrane)
- G6PD (glucose-6-phosphate dehydrogenase)
- GCLC (glutamate-cysteine ligase catalytic subunit)
- GCLM (glutamate-cysteine ligase modifier subunit)
- GGT1 (gamma-glutamyltransferase 1)
- GPX1 (glutathione peroxidase 1)
- GPX2 (glutathione peroxidase 2)
- GPX3 (glutathione peroxidase 3)
- GPX4 (glutathione peroxidase 4)
- GPX5 (glutathione peroxidase 5)
- GPX6 (glutathione peroxidase 6)
- GPX7 (glutathione peroxidase 7)
- GSR (glutathione-disulfide reductase)
- GSS (glutathione synthetase)
- GSTA1 (glutathione S-transferase alpha 1)
- GSTA2 (glutathione S-transferase alpha 2)
- GSTA3 (glutathione S-transferase alpha 3)
- GSTA4 (glutathione S-transferase alpha 4)
- GSTA5 (glutathione S-transferase alpha 5)
- GSTK1 (glutathione S-transferase kappa 1)
- GSTM1 (glutathione S-transferase mu 1)
- GSTM2 (glutathione S-transferase mu 2)
- GSTM3 (glutathione S-transferase mu 3)
- GSTM4 (glutathione S-transferase mu 4)
- GSTM5 (glutathione S-transferase mu 5)
- GSTO2 (glutathione S-transferase omega 2)
- GSTP1 (glutathione S-transferase pi 1)
- GSTT1 (glutathione S-transferase theta 1)
- GSTT2 (glutathione S-transferase theta 2 (gene/pseudogene))
- GSTZ1 (glutathione S-transferase zeta 1)
- IDH1 (isocitrate dehydrogenase (NADP(+)) 1)
- IDH2 (isocitrate dehydrogenase (NADP(+)) 2)
- MGST1 (microsomal glutathione S-transferase 1)
- MGST2 (microsomal glutathione S-transferase 2)
- MGST3 (microsomal glutathione S-transferase 3)
- OPLAH (5-oxoprolinase, ATP-hydrolysing)
- TXNDC12 (thioredoxin domain containing 12)

Gene list: glutathione metabolism
The chemical reactions and pathways involving glutathione, the tripeptide glutamylcysteinylglycine, which acts as a coenzyme for some enzymes and as an antioxidant in the protection of sulfhydryl groups in enzymes and other proteins; it has a specific role in the reduction of hydrogen peroxide (H2O2) and oxidized ascorbate, and it participates in the gamma-glutamyl cycle. (Gene Ontology, GO_0006749)
Link: http://www.genome.jp/kegg/pathway/hsa/hsa00480.html
